# mir-208

Organism: Mus musculus
Source: miEAA, miRBase Family precursor

microRNAs (2):
- mmu-mir-208a
- mmu-mir-208b
